AURKC
Homo sapiens, Harmonizome dataset KEA Substrates of Kinases

aurora kinase C. This gene encodes a member of the Aurora subfamily of serine/threonine protein kinases. The encoded protein is a chromosomal passenger protein that forms complexes with Aurora-B and inner centromere proteins and may play a role in organizing microtubules in relation to centrosome/spindle function during mitosis. This gene is overexpressed in several cancer cell lines, suggesting an involvement in oncogenic signal transduction. Alternative splicing results in multiple transcript variants. [provided by RefSeq, Jul 2008] (NCBI Entrez Gene Database, 6795)

Link: http://www.ncbi.nlm.nih.gov/gene/6795
Set type: kinase
Association: substrate-kinase associations from low-throughput or high-throughput phosphoproteomics data
Measurement: association by data aggregation

Genes (3):
H3C1, TACC2, TACC1
